# SM3R.aap

Organism: Caenorhabditis elegans
Source: WormBase anatomy annotations

post-embryonic cell of pedigree SM3R.aap

Genes expressed here (1):
- dig-1 (Mesocentin): WBPaper00028377

Identifier: WBbt:0007349
Parent terms: is a post-embryonic cell
